protein/peptide modification: increased (NVP-BHS345)
Saccharomyces cerevisiae S288C, Saccharomyces Genome Database phenotype annotations

Parent terms: is a protein/peptide modification: increased

Genes whose perturbation gives this phenotype (2):
- SHP1 (protein phosphatase regulator SHP1): null, classical genetics, block in the dephosphorylation of Rps6a/b in response to TOR inhibition by BHS PMID:26582391
- GLC7 (type 1 serine/threonine-protein phosphatase catalytic subunit GLC7): null, classical genetics, block in the dephosphorylation of Rps6a/b in response to TOR inhibition by BHS PMID:26582391
